# ABalappp

Organism: Caenorhabditis elegans
Source: WormBase anatomy annotations

embryonic cell

Genes expressed here (4):
- hlh-2 (Helix-loop-helix protein hlh-2): WBPaper00002826
- elt-6 (Transcription factor elt-6): WBPaper00004833
- hcp-3 (Histone H3-like centromeric protein hcp-3): uncertain, WBPaper00005281
- egl-18 (Putative transcription factor egl-18): WBPaper00004833

Genes expressed here: WBPaper00040986 (25):
aptf-4 attf-2 B0310.2 ceh-32 ceh-43 cnd-1 egl-27 F16B12.6 fkh-4 glp-1 hmg-1.2 isw-1 lin-13 lsy-27 mep-1 mml-1 myrf-2 sdc-2 sdz-28 skr-8 swsn-7 tbx-11 tbx-9 tlp-1 ZK185.1

Identifier: WBbt:0006242
Parent terms: is a embryonic cell
